Organism: Homo sapiens
Source: Alliance of Genome Resources disease annotations
Evidence codes: IAGP association of genotype and phenotype

Associated genes (1):
- PEX6 (peroxisomal biogenesis factor 6): implicated, IAGP

Disease: Heimler syndrome 2
A peroxisomal biogenesis disorder that is characterized by sensorineural hearing loss, generalised enamel hypoplasia of the permanent dentition with normal primary dentition, and nail defects and has material basis in compound heterozygous mutation in the PEX6 gene on chromosome 6p21.
Identifier: DOID:0080624
Synonyms: HMLR2; PBD4C; peroxisomal biogenesis disorder 4C; peroxisome biogenesis disorder 4C
Parent terms: is a autosomal recessive disease; is a peroxisomal biogenesis disorder
